GO term: farnesylated protein binding
Species: Macaca mulatta
Database: Gene Ontology annotations
Description: Binding to a farnesylated protein.
Identifier: GO:0001918
Parent terms: is a protein binding
Aspect: molecular function
Evidence codes: IEA electronic annotation

Genes annotated directly (1):
- AIPL1 (aryl hydrocarbon receptor interacting protein like 1): enables, IEA
